# ETS2 (ETS proto-oncogene 2, transcription factor)

Organism: Homo sapiens
Source: ChEA3 tissue library, osteoblast
Content: genes co-expressed with the factor in samples of this tissue

Co-expressed genes (300):
N4BP3, RAB20, ZNF212, SLCO4A1, EPOR, ITPKA, PGRMC1, AKR7A3, NAGS, ECEL1, PODXL, ELFN2, TMEM39B, UNK, NEMP1, CDCA2, A4GALT, BTG1, MAMSTR, MANEAL, LPCAT1, STC1, CERK, PITPNM1, CAPN5,
RAB42, KCNH3, APLN, CKB, DIO3, GJC2, BAIAP3, DCHS1, PKP3, SEMA4B, GLYATL2, IQGAP3, WDR45B, RAD21, ASCL2, PAQR9, FERMT3, PLIN2, GLYATL1, ELK3, CIT, GGT1, PTGS1, CDKN2C, RGS20,
GUSB, CPNE5, NRIP3, SIN3A, SMC2, HS3ST3B1, RPRD1B, KLHL26, NEURL1B, SYNGR3, C1orf21, HS3ST3A1, RPL3, ESPL1, WNT11, FBXO5, NAV2, SOCS2, STMN2, LDHA, IL17RE, MMP10, GRAP, MCHR1, TMEM74B,
RCOR2, SLC22A31, LY6K, ESM1, RP11-22B23.1, POLD3, CSPG5, RP11-903H12.5, ALOXE3, CASKIN1, ANG, EEF1A2, EME1, HDHD5, PROCA1, HLA-G, GNAS, CTDSP1, MEPCE, LRRC8C, SLN, ZMYND8, RTTN, PFKFB4, GPC5,
STK35, ZNF395, RHCG, ADGRG6, DDX12P, KLHL29, SOST, ADAMTS20, ALDOA, HILPDA, KISS1R, ITGA6, C12orf42, NELFB, CCDC184, PTPN9, RELA, OR1J4, HLA-J, ERLIN1, CD99, PGAM1, OR1J2, LMNB2, SH2B2,
C2orf72, LYL1, RNF24, CNOT8, CTB-60B18.10, CDA, NR1D1, GNAZ, TSKS, ENO1, STAMBPL1, PBX4, GPAT3, WNT9A, SRSF9, C10orf90, PRDM1, NT5E, NCAPG2, ANPEP, F3, ICAM5, TICRR, MARCHF3, EFNA3,
SLC2A4RG, C21orf58, POLDIP3, PLK4, ALOX15B, ATG9B, RALGDS, UBE2I, CAMKK1, OLFM1, MYBPC2, FGF11, IL17RC, CGB2, BCKDK, PFKFB3, PITPNC1, C1QL1, FXYD5, TFPI2, TUBA4A, NPTX1, IL33, UNKL, GPI,
NYAP1, SIM2, KIF11, ZP1, GRK2, PLAGL2, CHST14, SYTL3, PCIF1, CLEC9A, CD44, ADPRHL1, RET, MAP2K1, EPB41L3, CRKL, BTNL3, RP11-155G14.5, PDGFB, OR9S24P, E2F8, FAM43B, ADCYAP1R1, PGK1, PRKCSH,
TACC3, PKIA, MTND2P19, MSI2, LHB, TMEM143, HIC2, KIFC1, LRIG1, PGF, FANCA, TMEM235, FRMPD4, KHSRP, PTPRH, CHTF18, PDE4C, YBX2, INCENP, DCLK3, JAKMIP1, DLK1, PRG4, HERC3, GFRA2,
RASSF5, TPBGL, GTPBP1, OSCAR, PTPN22, FRS3, TOP2A, RBM14, HJURP, TAF5, ATP8B3, ISM2, NDRG1, NOG, SUPT16H, CD55, RAB40C, RIMKLA, PRELP, DENND1A, AF186192.5, MBOAT1, SPAG5, HNRNPL, SRMS,
ANGPTL4, FANCI, TUBGCP3, TFDP1, TREM1, ELMOD1, CABLES2, CA9, PCBP1, KCNQ3, CCND3, RPL4, TNNT3, MKI67, PARP1, FGL2, PRKCD, ING1, TSKU, OR2H2, KIAA2013, ALDOC, YPEL1, CTB-60B18.6, RCAN3,
MUC13, IGSF9B, NCAPG, LTK, LMNB1, PTGS2, GS1-259H13.13, SLAMF9, RBM8A, RRM2, FIBCD1, RPSAP52, SNCB, FOSL1, FAM13A, DNMBP, RNF114, SCML2, TBX21, WFIKKN1, POLQ, TP73, DLX4, OFD1P5Y, HMOX1
